# disease of mental health

Organism: Homo sapiens
Source: Alliance of Genome Resources disease annotations
Further genes annotated only to more specific terms: 2428
Evidence codes: IAGP association of genotype and phenotype; IDA direct assay; IEA electronic annotation

A disease that involves a psychological or behavioral pattern generally associated with subjective distress or disability that occurs in an individual, and which are not a part of normal development or culture.

Associated genes (51):
- ADORA1 (adenosine A1 receptor): implicated via orthology, IEA based on Adora1 (Rno)
- CCDC39 (coiled-coil domain 39 molecular ruler complex subunit): implicated via orthology, IEA based on Ccdc39 (Rno)
- CIC (capicua transcriptional repressor): implicated via orthology, IEA based on Cic (Mmu)
- CNR1 (cannabinoid receptor 1): marker via orthology, IEA based on Cnr1 (Rno)
- CNTF (ciliary neurotrophic factor): implicated, IAGP PMID:8834105
- CNTNAP2 (contactin associated protein 2): implicated, IDA PMID:28572274
- COMT (catechol-O-methyltransferase): implicated, IAGP PMID:21656904; IAGP PMID:22070166
- CRHR1 (corticotropin releasing hormone receptor 1): marker via orthology, IEA based on Crhr1 (Rno)
- DLG4 (discs large MAGUK scaffold protein 4): marker via orthology, IEA based on Dlg4 (Rno)
- DNAH8 (dynein axonemal heavy chain 8): implicated, IAGP PMID:18438686
- DRD1 (dopamine receptor D1): marker via orthology, IEA based on Drd1 (Rno)
- DRD2 (dopamine receptor D2): marker via orthology, IEA based on Drd2 (Rno)
- DRD4 (dopamine receptor D4): implicated, IAGP PMID:11126393
- ERBB2 (erb-b2 receptor tyrosine kinase 2): marker via orthology, IEA based on Erbb2 (Rno)
- ERBB4 (erb-b2 receptor tyrosine kinase 4): marker via orthology, IEA based on Erbb4 (Rno)
- FAAH (fatty acid amide hydrolase): implicated via orthology, IEA based on Faah (Rno)
- GFAP (glial fibrillary acidic protein): marker via orthology, IEA based on Gfap (Rno)
- GNPAT (glyceronephosphate O-acyltransferase): implicated via orthology, IEA based on Gnpat (Mmu)
- GRIA2 (glutamate ionotropic receptor AMPA type subunit 2): marker via orthology, IEA based on Gria2 (Rno)
- HTR2A (5-hydroxytryptamine receptor 2A): marker via orthology, IEA based on Htr2a (Rno)
- ICE2 (interactor of little elongation complex ELL subunit 2): implicated, IAGP PMID:18438686
- IL6 (interleukin 6): marker via orthology, IEA based on Il6 (Rno)
- LINC02210-CRHR1 (LINC02210-CRHR1 readthrough): marker via orthology, IEA based on Crhr1 (Rno)
- MANEA (mannosidase endo-alpha): implicated, IAGP PMID:18438686; IAGP PMID:19255376
- MBD5 (methyl-CpG binding domain protein 5): implicated, IAGP PMID:23422940
- MIR222 (microRNA 222): marker via orthology, IEA based on Mir222 (Rno)
- MYCBP2 (MYC binding protein 2): implicated, IAGP PMID:36200388
- NCAM1 (neural cell adhesion molecule 1): marker via orthology, IEA based on Ncam1 (Rno)
- NFKBIA (NFKB inhibitor alpha): marker via orthology, IEA based on Nfkbia (Rno)
- NGF (nerve growth factor): marker via orthology, IEA based on Ngf (Rno)
- NONO (non-POU domain containing octamer binding): implicated, IAGP PMID:36653413
- NOS3 (nitric oxide synthase 3): implicated, IAGP PMID:23612386
- NR3C1 (nuclear receptor subfamily 3 group C member 1): implicated via orthology, IEA based on Nr3c1 (Rno) | marker via orthology, IEA based on Nr3c1 (Rno)
- NR3C2 (nuclear receptor subfamily 3 group C member 2): marker via orthology, IEA based on Nr3c2 (Rno)
- NRG1 (neuregulin 1): implicated via orthology, IEA based on Nrg1 (Rno)
- OPRD1 (opioid receptor delta 1): implicated, IAGP PMID:30171993 | marker via orthology, IEA based on Oprd1 (Rno)
- OPRK1 (opioid receptor kappa 1): marker via orthology, IEA based on Oprk1 (Rno)
- OPRL1 (opioid related nociceptin receptor 1): implicated via orthology, IEA based on Oprl1 (Rno)
- OPRM1 (opioid receptor mu 1): marker via orthology, IEA based on Oprm1 (Rno)
- PAK1 (p21 (RAC1) activated kinase 1): marker via orthology, IEA based on Pak1 (Rno)
- PNOC (prepronociceptin): marker via orthology, IEA based on Pnoc (Rno)
- POMC (proopiomelanocortin): implicated, IAGP PMID:35592377 | marker via orthology, IEA based on Pomc (Rno)
- PRPS1 (phosphoribosyl pyrophosphate synthetase 1): implicated, IAGP PMID:8253776
- SNRNP70 (small nuclear ribonucleoprotein U1 subunit 70): implicated, IDA PMID:22454191
- SRC (SRC proto-oncogene, non-receptor tyrosine kinase): marker via orthology, IEA based on Src (Rno)
- STX1A (syntaxin 1A): implicated via orthology, IEA based on Stx1a (Mmu)
- SYP (synaptophysin): marker via orthology, IEA based on Syp (Rno)
- TNF (tumor necrosis factor): marker via orthology, IEA based on Tnf (Rno)
- TPH1 (tryptophan hydroxylase 1): marker via orthology, IEA based on Tph1 (Rno)
- TPH2 (tryptophan hydroxylase 2): marker via orthology, IEA based on Tph2 (Rno)
- TYK2 (tyrosine kinase 2): implicated, IAGP PMID:18438686

Associated genes: implicated, IAGP (59):
ACBD6, ADCY5, ADGRL1, AGO2, ANKRD17, AP1G1, CAPN15, CDC42BPB, CHD5, CRELD1, DDB1, DHX37, DRG1, EN1, ESAM, FRA10AC1, GNB2, GRIA4, GTPBP2, HACE1, HDAC4, HTT, KCNMA1, KCNN2, KDM5A,
KMT2E, LMBRD2, MAPK8IP3, MN1, MSL2, NCAPG2, OTUD5, PLXNA1, POLR2A, PRKAR1B, PRNP, PSMD12, RAC3, RAP1GDS1, SLC12A2, SMG8, SPOP, SRCAP, SYT1, TCEAL1, TCF20, TMEM222, TRAPPC10, TTC5, UBAP2L,
USP7, WDR26, WDR83OS, YIF1B, ZBTB7A, ZMIZ1, ZNF526, ZNF668, ZSWIM6

Identifier: DOID:150
Synonyms: behavior disorders; Mental Disorder; mental disorders; Psychiatric Diagnosis; severe mental disorder; severe mental disorders
Parent terms: is a brain disease
Child terms with annotated genes: developmental disorder of mental health (1302); sexual health disorder (2); impulse control disorder (8); personality disorder (8); cognitive disorder (994); substance-related disorder (703); somatoform disorder (8); sleep disorder (139); eating disorder (11); Schizophrenia Spectrum and Other Psychotic Disorders (282); Neurodevelopmental Disorders (1303); Trauma and Stressor Related Disorders (21); Motor Disorders (1)
